Organism: Homo sapiens
Source: Harmonizome dataset Pathway Commons Protein-Protein Interactions
Set type: interacting protein
Association: protein-protein associations from low-throughput or high-throughput protein-protein interaction data
Measurement: association by data aggregation

Genes (89):
- H1-1 (H1.1 linker histone, cluster member)
- HNRNPR (heterogeneous nuclear ribonucleoprotein R)
- ARID2 (AT-rich interaction domain 2)
- SYNCRIP (synaptotagmin binding cytoplasmic RNA interacting protein)
- RPS3 (ribosomal protein S3)
- HNRNPK (heterogeneous nuclear ribonucleoprotein K)
- LRRC15 (leucine rich repeat containing 15)
- RBMX (RNA binding motif protein X-linked)
- HNRNPA2B1 (heterogeneous nuclear ribonucleoprotein A2/B1)
- ERCC6 (ERCC excision repair 6, chromatin remodeling factor)
- HSP90AB1 (heat shock protein 90 alpha family class B member 1)
- HNRNPUL2 (heterogeneous nuclear ribonucleoprotein U like 2)
- HNRNPDL (heterogeneous nuclear ribonucleoprotein D like)
- WDHD1 (WD repeat and HMG-box DNA binding protein 1)
- YWHAB (tyrosine 3-monooxygenase/tryptophan 5-monooxygenase activation protein beta)
- SMG1 (SMG1 nonsense mediated mRNA decay associated PI3K related kinase)
- FGB (fibrinogen beta chain)
- SMC3 (structural maintenance of chromosomes 3)
- PCGF6 (polycomb group ring finger 6)
- TAF3 (TATA-box binding protein associated factor 3)
- YWHAE (tyrosine 3-monooxygenase/tryptophan 5-monooxygenase activation protein epsilon)
- SAXO6 (stabilizer of axonemal microtubules 6)
- YWHAQ (tyrosine 3-monooxygenase/tryptophan 5-monooxygenase activation protein theta)
- RBM39 (RNA binding motif protein 39)
- HNRNPH1 (heterogeneous nuclear ribonucleoprotein H1)
- YBX1 (Y-box binding protein 1)
- ZNF546 (zinc finger protein 546)
- TARDBP (TAR DNA binding protein)
- FGG (fibrinogen gamma chain)
- WDR77 (WD repeat domain 77)
- KHDRBS1 (KH RNA binding domain containing, signal transduction associated 1)
- RUVBL2 (RuvB like AAA ATPase 2)
- GRB2 (growth factor receptor bound protein 2)
- NUSAP1 (nucleolar and spindle associated protein 1)
- HNRNPC (heterogeneous nuclear ribonucleoprotein C)
- YWHAG (tyrosine 3-monooxygenase/tryptophan 5-monooxygenase activation protein gamma)
- YWHAH (tyrosine 3-monooxygenase/tryptophan 5-monooxygenase activation protein eta)
- PRMT5 (protein arginine methyltransferase 5)
- RNF17 (ring finger protein 17)
- ASAP1 (ArfGAP with SH3 domain, ankyrin repeat and PH domain 1)
- CENPF (centromere protein F)
- MOV10 (Mov10 RNA helicase)
- CBX4 (chromobox 4)
- IGF2BP3 (insulin like growth factor 2 mRNA binding protein 3)
- CSNK2B (casein kinase 2 beta)
- DEK (DEK proto-oncogene)
- HNRNPL (heterogeneous nuclear ribonucleoprotein L)
- BMI1 (BMI1 proto-oncogene, polycomb ring finger)
- DDX5 (DEAD-box helicase 5)
- PCGF2 (polycomb group ring finger 2)
- EWSR1 (EWS RNA binding protein 1)
- KHDRBS3 (KH RNA binding domain containing, signal transduction associated 3)
- PRMT1 (protein arginine methyltransferase 1)
- RPAP2 (RNA polymerase II associated protein 2)
- CSNK2A1 (casein kinase 2 alpha 1)
- FGA (fibrinogen alpha chain)
- YTHDC1 (YTH N6-methyladenosine RNA binding protein C1)
- PHC3 (polyhomeotic homolog 3)
- EHBP1 (EH domain binding protein 1)
- PHC1 (polyhomeotic homolog 1)
- SLC25A5 (solute carrier family 25 member 5)
- CSNK2A2 (casein kinase 2 alpha 2)
- TYK2 (tyrosine kinase 2)
- HNRNPH3 (heterogeneous nuclear ribonucleoprotein H3)
- IGF2BP1 (insulin like growth factor 2 mRNA binding protein 1)
- PHC2 (polyhomeotic homolog 2)
- ILF3 (interleukin enhancer binding factor 3)
- HNRNPA0 (heterogeneous nuclear ribonucleoprotein A0)
- HRNR (hornerin)
- DDX17 (DEAD-box helicase 17)
- RNF2 (ring finger protein 2)
- CHD7 (chromodomain helicase DNA binding protein 7)
- ILF2 (interleukin enhancer binding factor 2)
- UBC (ubiquitin C)
- YWHAZ (tyrosine 3-monooxygenase/tryptophan 5-monooxygenase activation protein zeta)
- MRPS27 (mitochondrial ribosomal protein S27)
- SFN (stratifin)
- STAMBPL1 (STAM binding protein like 1)
- HNRNPA1 (heterogeneous nuclear ribonucleoprotein A1)
- CCDC158 (coiled-coil domain containing 158)
- FBXW11 (F-box and WD repeat domain containing 11)
- DSG1 (desmoglein 1)
- RING1 (ring finger protein 1)
- TMEM14B (transmembrane protein 14B)
- FER (FER tyrosine kinase)
- HNRNPD (heterogeneous nuclear ribonucleoprotein D)
- LYN (LYN proto-oncogene, Src family tyrosine kinase)
- MKI67 (marker of proliferation Ki-67)
- SAFB (scaffold attachment factor B)

Gene set: KHDRBS2
KH domain containing, RNA binding, signal transduction associated 2.  (NCBI Entrez Gene Database, 202559)
Link: http://www.ncbi.nlm.nih.gov/gene/202559
